microRNA set: GCUUGUC
Species: Mus musculus
Database: miEAA, miRBase Seed family mature

microRNAs (1):
- mmu-miR-3967
